Organism: Xenopus tropicalis
Source: Gene Ontology annotations
Aspect: cellular component
Evidence codes: IBA biological aspect of ancestor; IEA electronic annotation

Genes annotated directly: part of, IEA; IBA (13):
- gna11 (guanine nucleotide binding protein (G protein), alpha 11 (Gq class))
- gna14 (guanine nucleotide binding protein (G protein), alpha 14)
- gna15 (guanine nucleotide binding protein (G protein), alpha 15 (Gq class))
- gnaq (guanine nucleotide binding protein (G protein), q polypeptide)
- gng10 (guanine nucleotide binding protein (G protein), gamma 10)
- gng12 (guanine nucleotide binding protein (G protein), gamma 12)
- gng3 (guanine nucleotide binding protein (G protein), gamma 3)
- gng4 (guanine nucleotide binding protein (G protein), gamma 4)
- gng5 (guanine nucleotide binding protein (G protein), gamma 5)
- gng7 (guanine nucleotide binding protein (G protein), gamma 7)
- gngt1 (guanine nucleotide binding protein (G protein), gamma transducing activity polypeptide 1)
- gngt2 (guanine nucleotide binding protein (G protein), gamma transducing activity polypeptide 2)
- gngt2l (guanine nucleotide binding protein (G protein), gamma transducing activity polypeptide 2 like)

Genes annotated directly: part of, IEA (4):
- gng13 (guanine nucleotide binding protein (G protein), gamma 13)
- gng2 (guanine nucleotide binding protein (G protein), gamma 2)
- gnas (GNAS complex locus)
- dact3 (dishevelled binding antagonist of beta catenin 3)

Genes annotated directly: part of, IBA (14):
gna13 gnai1 gnai2 gnai3 gnal gnao1 gnat1 gnat2 gnaz gnb1 gnb3 gnb4 gnb5 poc1b

GO term: heterotrimeric G-protein complex
Any of a family of heterotrimeric GTP-binding and hydrolyzing proteins; they belong to a superfamily of GTPases that includes monomeric proteins such as EF-Tu and RAS. Heterotrimeric G-proteins consist of three subunits; the alpha subunit contains the guanine nucleotide binding site and possesses GTPase activity; the beta and gamma subunits are tightly associated and function as a beta-gamma heterodimer; extrinsic plasma membrane proteins (cytoplasmic face) that function as a complex to transduce signals from G protein-coupled receptors to an effector protein.
Identifier: GO:0005834
Parent terms: is a plasma membrane protein complex; is a GTPase complex; part of extrinsic component of cytoplasmic side of plasma membrane
